response to ceramide (GO:0106096)
Mus musculus, miEAA, GO Annotations indirect mature

microRNAs (4):
mmu-let-7b-5p mmu-miR-149-5p mmu-miR-29a-3p mmu-miR-29b-1-5p
